Organism: Saccharomyces cerevisiae S288C
Source: Saccharomyces Genome Database phenotype annotations

Genes whose perturbation gives this phenotype (2):
- MID1 (Mid1p): null, classical genetics PMID:9343395; null, classical genetics PMID:16202999
- CCH1 (calcium channel protein CCH1): null, classical genetics PMID:9343395

Phenotype: recovery from pheromone-induced cell cycle arrest: absent
Resumption of the cell cycle after the arrest that occurs in response to the presence of mating pheromones from cells of the opposite mating type.
Child terms with annotated genes: recovery from pheromone-induced cell cycle arrest: absent (calcium(2+) | WHWLQLKPGQPMY) (2)
